Organism: Drosophila melanogaster
Source: FlyBase phenotype annotations (phenotypic class, or the anatomical structure affected)

Genes whose perturbation gives this phenotype (3):
- adp (adipose): adp<60> (female)
- ap (apterous): ap<56f> PMID:1797586; ap<4> PMID:1797586
- mama (maternal metaphase arrest): mama<1> (female)

Phenotype: adult corpus allatum
Corpus allatum of the adult. It develops from the larval corpus allatum, which migrates posteriorly during metamorphosis (Dai and Gilbert, 1991). It is located dorsal to the aorta (and the corpus cardiacum) and is connected to the corpus cardiacum by the short nervus corpora allatum (Nassel and Zandawala, 2020). It produces juvenile hormone (Nassel and Zandawala, 2020).
Identifier: FBbt:00003215
Synonyms: CAL; corpora allata
Parent terms: is a corpus allatum; is a trunk mesoderm derivative; part of adult retrocerebral complex
